Organism: Gallus gallus
Source: Gene Ontology annotations
Aspect: molecular function
Evidence codes: IEA electronic annotation; ISS sequence or structural similarity

Genes annotated directly (4):
- DCLRE1A (DNA cross-link repair 1A): enables, IEA; ISS
- DCLRE1B (DNA cross-link repair 1B): enables, IEA; ISS
- DPEP1 (dipeptidase 1): enables, IEA
- MBLAC2 (metallo-beta-lactamase domain containing 2): enables, IEA; ISS

GO term: beta-lactamase activity
Catalysis of the reaction: a beta-lactam + H2O = a substituted beta-amino acid.
Identifier: GO:0008800
Parent terms: is a hydrolase activity, acting on carbon-nitrogen (but not peptide) bonds, in cyclic amides
